nucleoside transport
Canis lupus familiaris, Gene Ontology annotations

The directed movement of a nucleoside, a nucleobase linked to either beta-D-ribofuranose (ribonucleoside) or 2-deoxy-beta-D-ribofuranose, (a deoxyribonucleotide), into, out of or within a cell, or between cells, by means of some agent such as a transporter or pore.

Identifier: GO:0015858
Parent terms: is a nucleobase-containing compound transport; is a carbohydrate derivative transport
Child terms with annotated genes: pyrimidine nucleoside transport (6); adenosine transport (4); inosine transport (3); nucleoside transmembrane transport (8)
Aspect: biological process
Evidence codes: IEA electronic annotation

Genes annotated directly (3):
- SLC29A1 (solute carrier family 29 member 1): involved in, IEA
- SLC29A2 (solute carrier family 29 member 2): involved in, IEA
- SLC29A3 (solute carrier family 29 member 3): involved in, IEA

Further genes annotated to more specific terms (5):
A0A8I3MH62, A0A8I3MH80, SLC25A26, SLC28A3, SLC29A4
